Transcription factor: SETDB1 (SET domain bifurcated histone lysine methyltransferase 1)
Species: Homo sapiens
Database: ChEA3 tissue library, endocrine glands
Content: genes co-expressed with the factor in samples of this tissue

Co-expressed genes (300):
RP11-302B13.1, KRT8P42, CMTR2, KLHL2P1, TTC21A, AL022397.1, ZNF638, ZMYM2, IKZF5, HMG20A, TBX19, HLX, ZSCAN29, EPC2, EFL1P1, GRIN3A, FANCL, RASL11A, GPR156, PTCD3, ERCC6L2, STAG3, ZNF12, CCNG2, ZRSR2P1,
MAP2K4, VPS8, PCF11, CD200R1, TP53INP1, EPC1, ZKSCAN8, CYP2A6, ZNF655, TAF1D, RP11-632K20.7, ARHGEF7, DENND11, WDR37, JAML, C8orf44-SGK3, RBM33, LRRC39, RAB3GAP2, NRF1, IGF2R, TSC1, RP11-361M10.3, FCGR3A, ZNF830,
KRT8P25, MS4A14, FOLR2, TKTL1, MTND5P15, TTF1, UBE4A, PAICSP4, FAM177B, ZDHHC11, AGO4, DDX39B, ZNF248, GIMAP1, NTAN1P2, PDCD5P1, TNKS2, VSIG8, OGA, RP11-82O19.2, ADGRF5P1, RPL7AP28, GPHRA, DNAJC13, RP11-814E24.3,
TCAIM, TAF9B, CH17-125A10.1, TEPSIN, ZNF75D, TASL, ABCA11P, TUBGCP3, PHKA1P1, PPP1R14BP2, MIA-RAB4B, MCOLN1, PP2D1, EIF4A2, TET2, CEP162, SEC23IP, ASH1L, CTD-2033A16.2, RP11-3J10.7, TNRC6C, HRH2, CYP2T1P, CH17-64J14.4, RPL21P44,
GPBAR1, HSPE1P27, WDR19, KRT8P41, UBE2V2P2, SF3B1, HELZ, LILRB5, RP11-467H10.1, CTD-2370N5.3, MLLT10, SH3GL1P3, FTOP1, ZBTB44, CD163, CCNL1, SKP1P1, RP11-392A14.9, HELQ, RFX3, HLA-W, MTND1P11, RP11-206F17.2, RSL24D1P1, LGALS9B,
PBX2P1, IRF8, ACTG1P10, TMIGD3, STX7, POM121B, CDC5L, SNRPCP4, SYF2P2, AC097533.1, PLA2G12AP1, KB-1183D5.16, SLED1, ZFAND1, CD200R1L, AC007559.1, RP1-121G13.3, TSSK4, MSNP1, HPS5, RP5-837I24.1, UVRAG, ZNF124, NRROS, FGL1,
PRPS1P2, WDR45BP1, TYW1, AC015688.3, SIGLEC12, MFSD1, PUM2, ZCCHC8, MARCHF1, SEMA4D, RP11-40B20.1, RP11-439E19.6, PPRC1, RP11-454F8.2, RP11-112J1.3, MTNAP1, DYNAP, RBMXL2, FAM76B, TNRC6A, ZNF75A, LTN1, RP11-188C12.2, CSPP1, GPR84,
RP11-466C23.5, ARHGAP25, CARD9, HAVCR2, RP11-139K1.2, MTND6P7, COX7CP1, C6orf62, RP11-545M17.3, GAL3ST2, AC069154.4, WASHC5, RP11-501C14.7, ABHD17AP4, GLULP3, HPGDS, RPL7L1P9, UBE2Q1, ZNF479, DAB2, CAMSAP2, KLC1, PREPL, ADCY5, RP4-559A3.7,
CTD-3105H18.16, NCK1, UBE3B, SPIC, BANF1P4, RLIMP1, CCSAP, UBAP2, SETP5, RC3H2, CTC1, RHOXF1, UBR5, LRSAM1, TUT7, SNHG28, LINC00265-2P, POLR3F, ERCC6, AC114755.7, CATSPERE, FES, XRN1, GS1-124K5.2, HK3,
KDM2A, TENT2, TOGARAM1, WDR26, ATG7, SEC31B, DYNLT2, TNKS, FBXW7, RGPD1, NUDT17, ARL2-SNX15, PHB1P19, ZNF507, CCAR1, CMKLR1, RUBCNL, AKT3, SCAND3, NME2P1, RP13-104F24.1, DYRK1A, CWF19L2, ADGRE4P, RP11-175P19.2,
R3HCC1L, KRT18P26, ATE1, AC074141.1, SNX8, WASHC4, RPL4, SIGLEC29P, VNN1, CTBS, RP11-213G2.3, VPS13B, RP11-152F13.10, GABRA6, HESX1, AC138649.1, ASXL2, RSL1D1, USP47, WASHC2C, AC009065.1, WBP1LP7, RP5-1009N12.1, FERRY3, ARGFX,
USP32, APBB1IP, RPL35P6, MED13L, RNF111, DCP2, CXCR2P1, ZC3H11A, ZXDC, DENND5A, RP4-665N4.4, QRICH1, BBS10, PATL2, CTA-246H3.11, PRELID3BP3, ERBIN, VPS26C, ZNF783, ZNF407, PRPF39, SLC15A5, ACOX1, LILRB2, KDM5A
